# ZNF300 (zinc finger protein 300)

Organism: Homo sapiens
Source: ChEA3 tissue library, ovary
Content: genes co-expressed with the factor in samples of this tissue

Co-expressed genes (300):
PRIM2 SLC6A15 RARS1 TSN UTP20 MFF NDC1 SNAPC1 ARMC1 ZW10 NUDCD1 NPM1 TARS1 FEZ2 CEP20 DEPDC1 TTK CDC27 NUDT21 CDV3 HYLS1 PFDN1 RAD51AP1 NBN NIFK
RAN SASS6 NAA35 YARS2 WARS2 UGCG G3BP1 CFL2 IPO11 UBE2E3 DPM1 MGME1 HNRNPDL ASF1A NAP1L1 NUP54 CCT2 DENR FAR1 ORC3 MMP16 GOPC WDR36 SLC25A46 SF3A3
RNF138 STIL ABCE1 UTP15 ORMDL1 OSBPL8 SRSF3 TDP1 CEP57 TPM3 BMAL2 ZNF367 PSMA1 DDIAS PPP2CA BAG2 HJURP UBE2V2 OBI1 WDR43 LTV1 SLC25A32 EXTL2 CCNYL2 SERBP1
ZNF572 TFAM ACTL6A SNX5 SET CTD-2514C3.1 MTERF3 ALX1 ECT2 ITCH RP11-381E24.4 TPX2 USP1 LRRC40 TCP1 ZNF222 GNG12 B3GLCT RAD18 MRPS10 RAB3GAP1 NUP153 UAP1 TXNDC9 XRN2
EIF2S2 SLC71A1 GLMN TUBB HSPA13 PSMA5 MCM10 SYNCRIP PPIL1 E2F7 SRPK1 RP11-686D22.3 DNM1L XRCC5 EEF1A1 CCDC28A-AS1 MAP3K7 NRAS CCNH BUB1B GDAP1 CCNA2 MSH2 CENPQ SNRNP48
ITGA6 MELK PEX3 MRPS35 CCT5 TTC4 MKRN2 REXO2 RP1-39G22.4 PPP6C MAPRE1 U2SURP LIN9 RFC3 FRMD6 ADAMTS6 API5 RBL1 NUP37 SLC25A3 CDCA2 CCNC BCCIP POLR3G RPL7AP10
DBF4 PGBD1 POP1 FASTKD3 RIOX2 CCNB1 RPL39P36 RECQL MRPL35 VRK1 CAP2 AC108463.2 SRP72 AC098826.5 TMPO ZNF229 PLK2 GDI2 CCDC50 ZNF155 ERGIC2 RMP64 SSR3 MZT1 AKAP12
PKIA PPHLN1 CDK1 WDR12 SKIC3 AC009237.11 ZNF22 PPP1CC CIBAR1 TAF7 CTC-455F18.3 EIF3E DDX1 CDC7 PARPBP RFC4 SMURF2 SF3B1 TMEM237 AASDHPPT RP11-745A24.1 RBM27 TMEM69 RP5-874C20.7 FBXO5
RRP36 KNSTRN NUDT19P3 RPL7 UQCC1 GTF2H3 ANXA1 MRPS9 ASNSD1 SUV39H2 ILF2 PRPF4 NAE1 MSN ARMCX1 ZFP69 DESI2 RP11-55J15.2 NUP93 CGGBP1 RWDD3 VTA1 RP11-454L9.2 KRR1 RPF2
RPL5 C5orf34 DHX15 PSMB7 CDC23 CPSF3 ISCA1 RP4-800M22.1 SRSF1 RRAS2 MAGOHB MSANTD3 NSA2 MYBL1 MLH1 BUB1 GNG10 IL1A HMGB1 PAK1IP1 PDCD2 SLC25A36P1 CCDC112 EEF1AKMT2 MRPL40P1
GPATCH11 PTPN11 WDR89 LA16C-13E4.3 EIF5 CDC25C RACGAP1 SHCBP1 ZSCAN9 ZC3H7A NUSAP1 NCAPG ZBTB2 DIAPH3 MYCBP CCDC59 TIMCC ERBIN DCUN1D5 LAYN EXT1 GNB4 NUF2 SLC20A1 ACTR2
DDX20 RP3-425C14.6 SLC35G1 MRPS22 MARCKS KIF2C TAF11 NRDC RP11-408P14.1 CLIC4 XRCC4 YEATS4 GGH NR2C1 MIS12 WDR33 POLE3 AGPS ARHGAP11A DEPDC1B DLC1 STRAP GINS1 CEBPZ KIF18A
